# MMP408

Organism: Homo sapiens
Source: Probes & Drugs

Targets (6):
- MMP12 (matrix metallopeptidase 12): biochemical pActivity 8.7
- MMP13 (matrix metallopeptidase 13): biochemical pActivity 6.92
- MMP14 (matrix metallopeptidase 14): biochemical pActivity 5.96
- MMP2 (matrix metallopeptidase 2): biochemical pActivity 7.22
- MMP3 (matrix metallopeptidase 3): biochemical pActivity 6.46
- MMP9 (matrix metallopeptidase 9): biochemical pActivity 5.89
